GO term: steroid metabolic process
Species: Schizosaccharomyces pombe
Database: Gene Ontology annotations
Description: The chemical reactions and pathways involving steroids, compounds with a 1,2,cyclopentanoperhydrophenanthrene nucleus.
Identifier: GO:0008202
Synonyms: steroid metabolism
Parent terms: is a lipid metabolic process
Child terms with annotated genes: steroid biosynthetic process (26); sterol metabolic process (34)
Aspect: biological process
Evidence codes: IEA electronic annotation

Genes annotated directly (1):
- SPOM_SPAC9.08C (steroid reductase): involved in, IEA

Further genes annotated to more specific terms (33):
ins1, oca8, SPOM_SPBC14C8.15, SPOM_SPBC16A3.12C, are2, erg26, dap1, ccr1, erg1, cbr1, erg6, erg12, erg7, cyb502, erg11, SPOM_SPCC594.04C, erg2, erg25, are1, SPOM_SPCC1672.09, erg28, hmg1, erg32, hcs1, erg24,
erg4, erg9, erg10, erg5, erg27, say1, erg31, erg8
